Organism: Caenorhabditis elegans
Source: WormBase anatomy annotations

Genes expressed here (4):
- egl-18 (Putative transcription factor egl-18): WBPaper00004833
- elt-6 (Transcription factor elt-6): WBPaper00004833
- hcp-3 (Histone H3-like centromeric protein hcp-3): uncertain, WBPaper00005281
- ten-1 (EGF-like domain-containing protein;Teneurin-1;Tox-GHH domain-containing protein): WBPaper00025239

Genes expressed here: enriched, WBPaper00061340 (298):
maph-9, osm-1, Y69A2AR.32, R05H11.2, plk-1, hil-2, hmg-1.1, C28C12.1, C06A6.7, fbxb-42, bed-3, gip-1, hmg-1.2, bbs-5, rsa-1, atf-2, ZK813.5, C17E4.19, cutl-6, arl-3, T28B8.1, tbcb-1, cank-26, dmsr-8, ceh-48,
C03C10.2, egl-46, fdgt-2, hbl-1, ift-81, bbs-4, F41C3.7, ham-1, del-2, R07E3.7, lin-42, ZK930.6, ast-1, F43D2.6, T08B2.15, tmem-138, F32E10.5, che-2, F10E7.1, ccep-290, Y37H9A.5, fbxb-77, F59B10.2, F58G1.7, tba-9,
dyf-13, unc-83, C09G4.4, tctn-1, bath-3, F12E12.1, daf-10, C42D4.18, rig-5, citk-1, R13A5.11, bmk-1, ZK287.1, T23C6.4, clc-6, M01B2.10, osm-12, T05B11.7, dro-1, dyf-2, tmem-218, rab-28, pan-1, tmem-17, srv-13,
asp-4, dyf-3, nlr-1, talp-3, Y22D7AL.4, F39B2.3, alr-1, arl-13, che-13, Y17G9B.2, H37A05.4, knl-2, bbs-1, mec-6, lgc-20, mix-1, T01D3.3, slcr-46.1, sri-65, C16B8.4, nhr-91, rev-1, hlh-3, C43D7.8, F13E9.11,
mks-6, F26F4.8, C54E10.6, F58H1.7, F53C11.5, ceh-57, wrm-1, ift-43, dyf-7, R12H7.4, F52B5.7, T28F2.2, nud-1, T13A10.64, bbs-8, ZK973.11, ift-20, bbs-2, xbx-4, R07E5.17, hil-7, egl-44, lin-31, srlf-31, mab-20,
rsa-2, vti-1, T13A10.2, tcl-2, ceh-43, cdc-26, mks-1, Y17D7B.10, ift-74, rab-10, ral-1, sysm-1, rpap-2, K04F10.2, nphp-1, R02D5.1, plin-1, adt-1, mcm-10, Y34D9A.3, sgo-1, mnk-1, F54E7.9, F55D12.1, ift-139,
C18E3.3, ife-1, dnj-28, pmp-3, Y50D7A.10, sax-7, fsn-1, tbca-1, fbxb-44, mks-2, enee-1, C17E4.1, che-11, kola-3, fbxb-88, T07D4.2, che-10, ssq-1, egl-43, T26A8.3, tmem-231, ZK682.7, C27A2.8, dyf-17, unc-2,
F54E4.3, nlg-1, dylt-2, bug-1, mks-5, inpp-4B, cyk-4, ugt-50, unc-62, F38G1.3, K07C11.10, T02G5.3, F19G12.3, eva-1, his-24, C40A11.6, ccep-135, lgl-1, T09B4.5, R166.3, Y50C1A.2, lin-5, riok-1, C32D5.8, ver-3,
famh-161, phac-1, phf-10, wdr-60, daf-41, osm-5, mob-3, fkh-8, mapk-15, gasr-8, lem-3, swsn-9, irld-47, rpi-2, C45B11.8, hlh-17, arl-6, nphp-4, dhhc-11, spp-22, F23B12.4, trpp-12, hmg-11, gogo-1, dyf-1,
mks-3, C43H6.6, F54D5.5, hil-3, ifta-2, R03G5.6, cnd-1, mksr-2, dyf-5, cec-8, srh-15, xbx-1, crb-1, ptc-1, K11H12.7, jbts-14, lin-17, smu-2, acox-1.5, cki-1, nape-2, F53G12.4, gtf-2H1, F15G9.1, daf-19,
R01H2.8, ifta-1, dzpr-1, ZC13.2, set-2, fbxb-43, F08C6.5, F18C5.10, C23F12.4, ceh-13, tmem-107, ccpp-1, fbxb-100, igcm-4, syd-9, C08F1.10, skr-19, arrd-4, bath-38, rmd-3, madf-5, akt-1, Y39B6A.43, F38B7.3, F57A8.1,
cdh-3, bbs-9, dyf-11, pop-1, cnt-2, dyf-18, fbxb-69, F48E3.9, fbxb-85, Y53G8AM.7, skr-20, osm-6, bam-2, egl-30, ttc-5, skr-21, aqp-12, EEED8.15, unk-1, lelo-3, C04A11.2, F58F9.1, nssp-73

Structure: ABprapaaaap
embryonic cell
Identifier: WBbt:0006184
Parent terms: is a embryonic cell
